Organism: Saccharomyces cerevisiae S288C
Source: Gene Ontology annotations
Aspect: cellular component
Evidence codes: IBA biological aspect of ancestor

Genes annotated directly (1):
- SWD3 (Swd3p): part of, IBA

GO term: NSL complex
A histone acetyltransferase complex that catalyzes the acetylation of a histone H4 lysine residues at several positions. In human, it contains the catalytic subunit MOF, NSL1/KIAA1267, NSL2/KANSL2, NSL3/KANSL3, MCRS1, PHF20, OGT1, WDR5 and HCF1.
Identifier: GO:0044545
Synonyms: non-specific lethal complex
Parent terms: is a H4 histone acetyltransferase complex
